Gene list: aldehyde
Species: Homo sapiens
Database: Harmonizome dataset GeneRIF Biological Term Annotations
Description: A compound RC(=O)H, in which a carbonyl group is bonded to one hydrogen atom and to one R group. (Chemical Entities of Biological Interest Ontology, CHEBI_17478)
Set type: biological term
Association: gene-biological term associations from literature-supported statements describing functions of genes
Measurement: association by literature curation

Genes (46):
- ADRB3 (adrenoceptor beta 3)
- DRD2 (dopamine receptor D2)
- GCLC (glutamate-cysteine ligase catalytic subunit)
- AHR (aryl hydrocarbon receptor)
- ALDH1A3 (aldehyde dehydrogenase 1 family member A3)
- AKR1B15 (aldo-keto reductase family 1 member B15)
- XDH (xanthine dehydrogenase)
- KDM2B (lysine demethylase 2B)
- ADH1C (alcohol dehydrogenase 1C (class I), gamma polypeptide)
- AKR7A2 (aldo-keto reductase family 7 member A2)
- RARA (retinoic acid receptor alpha)
- MIR34A (microRNA 34a)
- ADH1B (alcohol dehydrogenase 1B (class I), beta polypeptide)
- ALDH2 (aldehyde dehydrogenase 2 family member)
- EPAS1 (endothelial PAS domain protein 1)
- CASP8 (caspase 8)
- HOXA9 (homeobox A9)
- ALDH7A1 (aldehyde dehydrogenase 7 family member A1)
- CDKN2B (cyclin dependent kinase inhibitor 2B)
- ALDH1B1 (aldehyde dehydrogenase 1 family member B1)
- COMT (catechol-O-methyltransferase)
- CYP2E1 (cytochrome P450 family 2 subfamily E member 1)
- SENP8 (SUMO peptidase family member, NEDD8 specific)
- RARG (retinoic acid receptor gamma)
- SPG21 (SPG21 abhydrolase domain containing, maspardin)
- CASP3 (caspase 3)
- CYP3A4 (cytochrome P450 family 3 subfamily A member 4)
- ALDH16A1 (aldehyde dehydrogenase 16 family member A1)
- ADH1A (alcohol dehydrogenase 1A (class I), alpha polypeptide)
- ALDH3A2 (aldehyde dehydrogenase 3 family member A2)
- CD24 (CD24 molecule)
- CD44 (CD44 molecule (IN blood group))
- ALDH1A1 (aldehyde dehydrogenase 1 family member A1)
- HNF4A (hepatocyte nuclear factor 4 alpha)
- TWIST1 (twist family bHLH transcription factor 1)
- ISL1 (ISL LIM homeobox 1)
- RARB (retinoic acid receptor beta)
- AOX1 (aldehyde oxidase 1)
- PTGS2 (prostaglandin-endoperoxide synthase 2)
- NR2F1 (nuclear receptor subfamily 2 group F member 1)
- ALDH1L1 (aldehyde dehydrogenase 1 family member L1)
- MOCOS (molybdenum cofactor sulfurase)
- ALDH3B1 (aldehyde dehydrogenase 3 family member B1)
- GCLM (glutamate-cysteine ligase modifier subunit)
- SRC (SRC proto-oncogene, non-receptor tyrosine kinase)
- GPT (glutamic--pyruvic transaminase)
